microRNA set: RP11-373L24.1
Species: Homo sapiens
Database: miEAA, NPInter precursor

microRNAs (3):
- hsa-mir-206
- hsa-mir-29c
- hsa-mir-411
